Organism: Homo sapiens
Source: Enrichr library GO Biological Process 2026
Set type: genes annotated to a Gene Ontology biological process
Resource: http://www.geneontology.org/

Genes (25):
- GOT1 (glutamic-oxaloacetic transaminase 1)
- GOT2 (glutamic-oxaloacetic transaminase 2)
- GPD1L (glycerol-3-phosphate dehydrogenase 1 like)
- GPD2 (glycerol-3-phosphate dehydrogenase 2)
- HAAO (3-hydroxyanthranilate 3,4-dioxygenase)
- KMO (kynurenine 3-monooxygenase)
- KYNU (kynureninase)
- MDH1 (malate dehydrogenase 1)
- MDH1B (malate dehydrogenase 1B)
- MDH2 (malate dehydrogenase 2)
- ME1 (malic enzyme 1)
- NADK2 (NAD kinase 2, mitochondrial)
- NADSYN1 (NAD synthetase 1)
- NAMPT (nicotinamide phosphoribosyltransferase)
- NUDT12 (nudix hydrolase 12)
- NUDT17 (nudix hydrolase 17)
- PC (pyruvate carboxylase)
- QPRT (quinolinate phosphoribosyltransferase)
- SARM1 (sterile alpha and TIR motif containing 1)
- SLC25A11 (solute carrier family 25 member 11)
- SLC25A12 (solute carrier family 25 member 12)
- SLC25A13 (solute carrier family 25 member 13)
- SLC25A18 (solute carrier family 25 member 18)
- SLC25A22 (solute carrier family 25 member 22)
- VCP (valosin containing protein)

Set: NAD+ Metabolic Process (GO:0019674)
